Pathway: Fas
Species: Mus musculus
Database: Institute of Bioinformatics, Enrichment Map gene sets
Note: members projected from human orthologs

Genes (94):
- Aifm1 (apoptosis-inducing factor, mitochondrion-associated 1)
- Akt1 (Akt serine/threonine kinase 1)
- Anxa4 (annexin A4)
- Arhgdib (Rho, GDP dissociation inhibitor beta)
- Bax (BCL2-associated X protein)
- Bcl2 (B cell leukemia/lymphoma 2)
- Bcl2l1 (BCL2-like 1)
- Bid (BH3 interacting domain death agonist)
- Bmx (BMX non-receptor tyrosine kinase)
- Btk (Bruton agammaglobulinemia tyrosine kinase)
- Casp1 (caspase 1)
- Casp2 (caspase 2)
- Casp3 (caspase 3)
- Casp4 (caspase 4, apoptosis-related cysteine peptidase)
- Casp6 (caspase 6)
- Casp7 (caspase 7)
- Casp8 (caspase 8)
- Casp8ap2 (caspase 8 associated protein 2)
- Casp9 (caspase 9)
- Cast (calpastatin)
- Cd59b (CD59b antigen)
- Cdc27 (cell division cycle 27)
- Cdk11b (cyclin dependent kinase 11B)
- Cflar (CASP8 and FADD-like apoptosis regulator)
- Csnk1a1 (casein kinase 1, alpha 1)
- Csnk1e (casein kinase 1, epsilon)
- Csnk2b (casein kinase 2, beta polypeptide)
- Daxx (Fas death domain-associated protein)
- Dedd (death effector domain-containing)
- Dedd2 (death effector domain-containing DNA binding protein 2)
- Dffa (DNA fragmentation factor, alpha subunit)
- Diablo (diablo, IAP-binding mitochondrial protein)
- Eif2ak2 (eukaryotic translation initiation factor 2-alpha kinase 2)
- Eif2s1 (eukaryotic translation initiation factor 2, subunit 1 alpha)
- Eif3j2 (eukaryotic translation initiation factor 3, subunit J2)
- Eif4b (eukaryotic translation initiation factor 4B)
- Fadd (Fas associated via death domain)
- Faf1 (Fas-associated factor 1)
- Fas (Fas cell surface death receptor)
- Fasl (Fas ligand)
- Fastk (Fas-activated serine/threonine kinase)
- Fyn (Fyn proto-oncogene, Src family tyrosine kinase)
- Glrx (glutaredoxin)
- Gsk3b (glycogen synthase kinase 3 beta)
- Gtf3c3 (general transcription factor IIIC, polypeptide 3)
- Hspb1 (heat shock protein family B (small) member 1)
- Lck (lck proto-oncogene, Src family tyrosine kinase)
- Lyn (Lyn proto-oncogene, Src family tyrosine kinase)
- Map2k1 (mitogen-activated protein kinase kinase 1)
- Map2k2 (mitogen-activated protein kinase kinase 2)
- Map3k5 (mitogen-activated protein kinase kinase kinase 5)
- Mapk1 (mitogen-activated protein kinase 1)
- Mapk3 (mitogen-activated protein kinase 3)
- Max (Max protein)
- Mbd4 (methyl-CpG binding domain protein 4)
- Met (met proto-oncogene, receptor tyrosine kinase)
- Mst1 (macrophage stimulating 1 (hepatocyte growth factor-like))
- Numa1 (nuclear mitotic apparatus protein 1)
- Pak2 (p21 (RAC1) activated kinase 2)
- Parg (poly (ADP-ribose) glycohydrolase)
- Parp1 (poly (ADP-ribose) polymerase family, member 1)
- Pdcd6 (programmed cell death 6)
- Pkn1 (protein kinase N1)
- Pkn2 (protein kinase N2)
- Plec (plectin)
- Prkcd (protein kinase C, delta)
- Prkdc (protein kinase, DNA activated, catalytic polypeptide)
- Prkn (parkin RBR E3 ubiquitin protein ligase)
- Psme3 (proteaseome (prosome, macropain) activator subunit 3 (PA28 gamma, Ki))
- Ptpn6 (protein tyrosine phosphatase, non-receptor type 6)
- Rac1 (Rac family small GTPase 1)
- Rasa1 (RAS p21 protein activator 1)
- Rfc1 (replication factor C (activator 1) 1)
- Ripk1 (receptor (TNFRSF)-interacting serine-threonine kinase 1)
- Ripk2 (receptor (TNFRSF)-interacting serine-threonine kinase 2)
- Rock1 (Rho-associated coiled-coil containing protein kinase 1)
- Satb1 (special AT-rich sequence binding protein 1)
- Srf (serum response factor)
- Stk24 (serine/threonine kinase 24)
- Stk3 (serine/threonine kinase 3)
- Stk4 (serine/threonine kinase 4)
- Tcp1 (t-complex protein 1)
- Tia1 (cytotoxic granule-associated RNA binding protein 1)
- Tial1 (Tia1 cytotoxic granule-associated RNA binding protein-like 1)
- Top1 (topoisomerase (DNA) I)
- Traf1 (TNF receptor-associated factor 1)
- Traf2 (TNF receptor-associated factor 2)
- Traf3 (TNF receptor-associated factor 3)
- Uba7 (ubiquitin-like modifier activating enzyme 7)
- Uso1 (USO1 vesicle docking factor)
- Vim (vimentin)
- Wee1 (WEE 1 homolog 1 (S. pombe))
- Xiap (X-linked inhibitor of apoptosis)
- Xpo5 (exportin 5)
